Organism: Homo sapiens
Source: Rat Genome Database disease ontology annotations
Evidence codes: EXP inferred from experiment; IAGP association of genotype and phenotype

Genes annotated directly (1):
- NSUN2 (NOP2/Sun RNA methyltransferase 2): EXP from CTD; IAGP from ClinVar; IAGP from OMIM; 4 more

Disease: autosomal recessive intellectual developmental disorder 5
An autosomal recessive intellectual developmental disorder that has material basis in homozygous mutation in the NSUN2 gene on chromosome 5p15.
Identifier: DOID:0081181
Synonyms: INTELLECTUAL DISABILITY, AUTOSOMAL RECESSIVE 5; Mental Retardation, Autosomal Recessive 5; MRT5; NSUN2-RELATED CONDITION
Parent terms: is a autosomal recessive intellectual developmental disorder
